Organism: Homo sapiens
Source: Orphanet rare diseases and associated genes

Associated genes (1):
- ATP1A1 (ATPase Na+/K+ transporting subunit alpha 1): disease-causing germline mutation(s), PMID:29499166

Disease: Autosomal dominant Charcot-Marie-Tooth disease type 2DD
A rare autosomal dominant hereditary axonal motor and sensory neuropathy characterized by predominantly distal weakness and muscle atrophy, decreased or absent tendon reflexes, and reduced vibratory sensation in the lower and upper extremities. Pes cavus develops in many patients. Additional symptoms like ataxia, tremor, or swallowing difficulties have been reported. Patients usually remain ambulatory even late in the disease. Age of onset ranges from childhood to adulthood, with earlier onset tending to be associated with a more severe disease phenotype.
Identifier: ORPHA:521414
Parent terms: is a Autosomal dominant Charcot-Marie-Tooth disease type 2
